Organism: Homo sapiens
Source: GeneSigDB
Tissue: Viral
Study organism: Human
Platform: affy_U133A
Source paper: PMID 19061838, TableS81

Genes (9):
RPL28 CDC25A FARSA SLC27A5 ALDH18A1 PPAT ADH1A C1R MCM2

Signature: Viral_Cairo08_14genes
Table S8.  Overrepresented pathways (p < 0.01) among genes differently expressed between rC2 and rC1 HB subclasses (bold: genes over-expressed in rC2  italic: genes down-regulated in rC2). Array count: Number of genes of the Pathway category in HG-U133A Affymetrix array. List count: Number of genes of the Pathway category in the list of differentially expressed genes between rC1 and rC2 subclasses (Table S7).
